Organism: Rattus norvegicus
Source: miEAA, miRWalk GO mature

microRNAs (3):
- rno-miR-125a-3p
- rno-miR-125a-5p
- rno-miR-455-5p

microRNA set: GO0015914 phospholipid transport
